Gene set: Phylloquinone CTD 00006555
Species: Homo sapiens
Database: Enrichr library DSigDB
Set type: genes related to a drug: targets, kinase assay hits, perturbation signatures and literature links
Resource: http://tanlab.ucdenver.edu/DSigDB/DSigDBv1.0/

Genes (14):
MAPK3 CASP8 AHR FASLG BCL2 F2 CYP4F2 GSTP1 MAPK1 FOS EHMT2 BID CASP3 JUN
